Phenotype: increased vegetative cell population growth (part 2 of 2)
Species: Schizosaccharomyces pombe
Database: PomBase single-locus phenotype annotations
Description: A cell growth phenotype in which vegetative cell population growth is increased relative to normal. Increased growth may reflect an increased growth rate (i.e. faster growth), growth that occurs to a greater extent than normal, or both.
Identifier: FYPO:0004557
Parent terms: is a increased cell population growth
Child terms with annotated genes: increased cell population growth rate on glucose carbon source (14); increased cell population growth on glycerol carbon source (374); increased cell population growth at high temperature (123); increased cell population growth on galactose carbon source (533); increased cell population growth on maltose carbon source (49); increased cell population growth on gluconate carbon source (2); increased cell population growth rate on fructose carbon source (1); increased vegetative cell population growth during nutrient starvation (4); increased cell population growth on sorbitol carbon source (1); increased vegetative cell population growth on lactate carbon source (1); increased cell population growth on cysteine nitrogen source (11); increased cell population growth on isoleucine nitrogen source (2); increased cell population growth on phenylalanine nitrogen source (2); increased cell population growth on proline nitrogen source (411); increased cell population growth on arginine nitrogen source (3); increased cell population growth on ammonium nitrogen source (30); increased cell population growth on glutamate nitrogen source (249); increased cell population growth on lysine nitrogen source (688); increased cell population growth on serine nitrogen source (298); increased cell population growth on sucrose carbon source (109); increased cell population growth on ethanol carbon source (343); increased cell population growth on lysine and serine nitrogen source (286); increased cell population growth on lysine and proline nitrogen source (631); increased cell population growth on fructose carbon source (62); increased cell population growth on xylose carbon source (330); increased cell population growth on mannitol carbon source (346); increased cell population growth on glycerol and galactose carbon source (185)
Further genes annotated only to more specific terms: 1403

Genes whose perturbation gives this phenotype, continued:
- ppr2: ppr2delta (deletion, cell growth assay) PMID:37787768
- pqr1: pqr1delta (deletion, cell growth assay) PMID:37787768
- prf1: prf1delta (deletion, cell growth assay) PMID:37787768
- prl59: prl59+ (wild_type, Overexpression, cell growth assay) PMID:34984977
- pro1: pro1delta (deletion, cell growth assay) PMID:37787768
- prt1: prt1delta (deletion, cell growth assay) PMID:37787768
- prz1: prz1delta (deletion, cell growth assay) PMID:37787768
- pst2: pst2delta (deletion, cell growth assay) PMID:37787768
- ptc2: ptc2delta (deletion, cell growth assay) PMID:37787768
- ptc4: ptc4delta (deletion, cell growth assay) PMID:37787768
- pub1: pub1delta (deletion, cell growth assay) PMID:37787768
- puf1: puf1delta (deletion, cell growth assay) PMID:37787768
- pxr1: pxr1delta (deletion, cell growth assay) PMID:37787768
- pyp1: pyp1delta (deletion, cell growth assay) PMID:37787768
- pzh1: pzh1delta (deletion, cell growth assay) PMID:37787768
- qcr2: qcr2delta (deletion, cell growth assay) PMID:37787768
- qtr1: qtr1delta (deletion, cell growth assay) PMID:37787768
- rad2: rad2delta (deletion, cell growth assay) PMID:37787768
- rad24: rad24delta (deletion, cell growth assay) PMID:37787768
- rad50: rad50delta (deletion, cell growth assay) PMID:37787768
- rad51: rad51delta (deletion, cell growth assay) PMID:37787768
- rad55: rad55delta (deletion, cell growth assay) PMID:37787768
- rad57: rad57delta (deletion, cell growth assay) PMID:37787768
- rct1: rct1delta (deletion, cell growth assay) PMID:37787768
- rdi1 (Rho GDP dissociation inhibitor Rdi1): rdi1delta (deletion, cell growth assay) PMID:37787768
- rdl2: rdl2delta (deletion, cell growth assay) PMID:37787768
- rdp1: rdp1delta (deletion, cell growth assay) PMID:37787768
- reb1: reb1delta (deletion, cell growth assay) PMID:37787768
- red1: red1delta (deletion, cell growth assay) PMID:37787768
- rei1: rei1delta (deletion, cell growth assay) PMID:37787768
- res2: res2delta (deletion, cell growth assay) PMID:37787768
- rex1: rex1delta (deletion, cell growth assay) PMID:37787768
- rfp2: rfp2delta (deletion, cell growth assay) PMID:37787768
- rga5: rga5delta (deletion, cell growth assay) PMID:37787768
- rga7: rga7delta (deletion, cell growth assay) PMID:37787768
- rga8 (putatiRho-type GTPase-activating protein Rga8): rga8delta (deletion, cell growth assay) PMID:37787768
- rgp1: rgp1delta (deletion, cell growth assay) PMID:37787768
- rhn1: rhn1delta (deletion, cell growth assay) PMID:37787768
- rho2 (Rho family GTPase Rho2): rho2delta (deletion, cell growth assay) PMID:37787768
- rhp14: rhp14delta (deletion, cell growth assay) PMID:37787768
- ric1: ric1delta (deletion, cell growth assay) PMID:37787768
- rik1: rik1delta (deletion, cell growth assay) PMID:37787768
- rlc1: rlc1delta (deletion, cell growth assay) PMID:37787768
- rnc1: rnc1delta (deletion, cell growth assay) PMID:37787768
- rnf10: rnf10delta (deletion, cell growth assay) PMID:37787768
- rnh202 (ribonuclease H2 complex subunit): rnh202delta (deletion, cell growth assay) PMID:37787768
- rox3: rox3delta (deletion, cell growth assay) PMID:37787768
- rpa12: rpa12delta (deletion, cell growth assay) PMID:37787768
- rpa34: rpa34delta (deletion, cell growth assay) PMID:37787768
- rpl1002: rpl1002delta (deletion, cell growth assay) PMID:37787768
- rpl102: rpl102delta (deletion, cell growth assay) PMID:37787768
- rpl1102: rpl1102delta (deletion, cell growth assay) PMID:37787768
- rpl1201: rpl1201delta (deletion, cell growth assay) PMID:37787768
- rpl1202 (60S ribosomal protein uL11): rpl1202delta (deletion, cell growth assay) PMID:37787768
- rpl15: rpl15delta (deletion, cell growth assay) PMID:37787768
- rpl1502: rpl1502delta (deletion, cell growth assay) PMID:37787768
- rpl1601: rpl1601delta (deletion, cell growth assay) PMID:37787768
- rpl1602: rpl1602delta (deletion, cell growth assay) PMID:37787768
- rpl1701: rpl1701delta (deletion, cell growth assay) PMID:37787768
- rpl1702: rpl1702delta (deletion, cell growth assay) PMID:37787768
- rpl1801: rpl1801delta (deletion, cell growth assay) PMID:37787768
- rpl1902: rpl1902delta (deletion, cell growth assay) PMID:37787768
- rpl2001: rpl2001delta (deletion, cell growth assay) PMID:37787768
- rpl2002: rpl2002delta (deletion, cell growth assay) PMID:37787768
- rpl2102: rpl2102delta (deletion, cell growth assay) PMID:37787768
- rpl2301 (60S ribosomal protein L23): rpl2301delta (deletion, cell growth assay) PMID:37787768
- rpl2401: rpl2401delta (deletion, cell growth assay) PMID:37787768
- rpl2402: rpl2402delta (deletion, cell growth assay) PMID:37787768
- rpl26: rpl26delta (deletion, cell growth assay) PMID:37787768
- rpl2702: rpl2702delta (deletion, cell growth assay) PMID:37787768
- rpl2801: rpl2801delta (deletion, cell growth assay) PMID:37787768
- rpl2802 (60S ribosomal protein uL15): rpl2802delta (deletion, cell growth assay) PMID:37787768
- rpl302: rpl302delta (deletion, cell growth assay) PMID:37787768
- rpl3202: rpl3202delta (deletion, cell growth assay) PMID:37787768
- rpl35A02: rpl35A02delta (deletion, cell growth assay) PMID:37787768
- rpl3601: rpl3601delta (deletion, cell growth assay) PMID:37787768
- rpl3602: rpl3602delta (deletion, cell growth assay) PMID:37787768
- rpl3702: rpl3702delta (deletion, cell growth assay) PMID:37787768
- rpl39: rpl39delta (deletion, cell growth assay) PMID:37787768
- rpl4301: rpl4301delta (deletion, cell growth assay) PMID:37787768
- rpl4302: rpl4302delta (deletion, cell growth assay) PMID:37787768
- rpl502: rpl502delta (deletion, cell growth assay) PMID:37787768
- rpl702 (60S ribosomal protein L7b): rpl702delta (deletion, cell growth assay) PMID:37787768
- rpl901: rpl901delta (deletion, cell growth assay) PMID:37787768
- rpm1: rpm1delta (deletion, cell growth assay) PMID:37787768
- rpm2: rpm2delta (deletion, cell growth assay) PMID:37787768
- rpn10: rpn10delta (deletion, cell growth assay) PMID:37787768
- rpn502: rpn502delta (deletion, cell growth assay) PMID:37787768
- rpp101 (ribosomal protein P1): rpp101delta (deletion, cell growth assay) PMID:37787768
- rpp102: rpp102delta (deletion, cell growth assay) PMID:37787768
- rpp103: rpp103delta (deletion, cell growth assay) PMID:37787768
- rpp201: rpp201delta (deletion, cell growth assay) PMID:37787768
- rpp203 (ribosomal protein P2): rpp203delta (deletion, cell growth assay) PMID:37787768
- rps001: rps001delta (deletion, cell growth assay) PMID:37787768
- rps002: rps002delta (deletion, cell growth assay) PMID:37787768
- rps1002 (40S ribosomal protein eS10): rps1002delta (deletion, cell growth assay) PMID:37787768
- rps101: rps101delta (deletion, cell growth assay) PMID:37787768
- rps1101: rps1101delta (deletion, cell growth assay) PMID:37787768
- rps1102: rps1102delta (deletion, cell growth assay) PMID:37787768
- rps1201 (40S ribosomal protein eS12): rps1201delta (deletion, cell growth assay) PMID:37787768
- rps1402: rps1402delta (deletion, cell growth assay) PMID:37787768
- rps1501: rps1501delta (deletion, cell growth assay) PMID:37787768
- rps1502: rps1502delta (deletion, cell growth assay) PMID:37787768
- rps1602: rps1602delta (deletion, cell growth assay) PMID:37787768
- rps1701: rps1701delta (deletion, cell growth assay) PMID:37787768
- rps1702: rps1702delta (deletion, cell growth assay) PMID:37787768
- rps1902: rps1902delta (deletion, cell growth assay) PMID:37787768
- rps2202: rps2202delta (deletion, cell growth assay) PMID:37787768
- rps23 (40S ribosomal protein uS12): rps23delta (deletion, cell growth assay) PMID:37787768
- rps2601: rps2601delta (deletion, cell growth assay) PMID:37787768
- rps2801: rps2801delta (deletion, cell growth assay) PMID:37787768
- rps2802: rps2802delta (deletion, cell growth assay) PMID:37787768
- rps401: rps401delta (deletion, cell growth assay) PMID:37787768
- rps402: rps402delta (deletion, cell growth assay) PMID:37787768
- rps403 (40S ribosomal protein eS4): rps403delta (deletion, cell growth assay) PMID:37787768
- rps502: rps502delta (deletion, cell growth assay) PMID:37787768
- rps602: rps602delta (deletion, cell growth assay) PMID:37787768
- rps801: rps801delta (deletion, cell growth assay) PMID:37787768
- rqh1: rqh1delta (deletion, cell growth assay) PMID:37787768
- rqt2: rqt2delta (deletion, cell growth assay) PMID:37787768
- rrp16 (rRNA processing protein Rrp16): rrp16delta (deletion, cell growth assay) PMID:37787768
- rsv1: rsv1delta (deletion, cell growth assay) PMID:37787768
- rsv2: rsv2delta (deletion, cell growth assay) PMID:34984977
- ryh1: ryh1delta (deletion, cell growth assay) PMID:37787768
- sal3: sal3delta (deletion, cell growth assay) PMID:37787768
- saw1 (DNA recombination protein Saw1): saw1delta (deletion, cell growth assay) PMID:37787768
- say1 (sterol deacetylase Say1): say1delta (deletion, cell growth assay) PMID:37787768
- scd2 (Cdc42 GTPase complex scaffold subunit Scd2): scd2delta (deletion, cell growth assay) PMID:37787768
- sce3: sce3delta (deletion, cell growth assay) PMID:34984977
- sdg1 (acetylase Sdg1): sdg1delta (deletion, cell growth assay) PMID:37787768
- sdo1: sdo1delta (deletion, cell growth assay) PMID:37787768
- sec28 (coatomer epsilon subunit protein): sec28delta (deletion, cell growth assay) PMID:37787768
- sec6102: ssh1delta (deletion, cell growth assay) PMID:37787768
- sep1: sep1delta (deletion, cell growth assay) PMID:37787768
- set10: set10delta (deletion, cell growth assay) PMID:37787768
- set6: set6delta (deletion, cell growth assay) PMID:37787768
- sey1: sey1delta (deletion, cell growth assay) PMID:37787768
- sft2: sft2delta (deletion, cell growth assay) PMID:37787768
- sgf73 (SAGA complex deubiquitinating submodule subunit Sgf73): sgf73delta (deletion, cell growth assay) PMID:37787768
- sgp1: sgp1delta (deletion, cell growth assay) PMID:37787768
- sgt2: sgt2delta (deletion, cell growth assay) PMID:37787768
- shg1: shg1delta (deletion, cell growth assay) PMID:37787768
- sib3: sib3delta (deletion, cell growth assay) PMID:37787768
- sif2: sif2delta (deletion, cell growth assay) PMID:37787768
- sim3: sim3delta (deletion, cell growth assay) PMID:37787768
- sip1: sip1delta (deletion, cell growth assay) PMID:37787768
- sla1: sla1delta (deletion, cell growth assay) PMID:37787768
- snd1: snd1delta (deletion, cell growth assay) PMID:37787768
- snf5: snf5delta (deletion, cell growth assay) PMID:37787768
- snf59 (SWI/SNF complex subunit Snf59): snf59delta (deletion, cell growth assay) PMID:37787768
- snx12: snx12delta (deletion, cell growth assay) PMID:37787768
- snx41: snx41delta (deletion, cell growth assay) PMID:37787768
- sod2: sod2delta (deletion, cell growth assay) PMID:37787768
- sol1: sol1delta (deletion, cell growth assay) PMID:37787768
- spc19: spc19delta (deletion, cell growth assay) PMID:37787768
- spc2: spc2delta (deletion, cell growth assay) PMID:37787768
- spn4: spn4delta (deletion, cell growth assay) PMID:37787768
- spo15: spo15delta (deletion, cell growth assay) PMID:37787768
- SPOM_SPAC1039.08: soa1delta (deletion, cell growth assay) PMID:37787768
- SPOM_SPAC11H11.03C: SPAC11H11.03cdelta (deletion, cell growth assay) PMID:37787768
- SPOM_SPAC1705.02: SPAC1705.02delta (deletion, cell growth assay) PMID:34984977
- SPOM_SPAC1786.04: SPAC1786.04delta (deletion, cell growth assay) PMID:37787768
- SPOM_SPAC1805.14 (uncharacterized protein): SPAC1805.14delta (deletion, cell growth assay) PMID:37787768
- SPOM_SPAC18B11.11 (GTPase-activating protein): SPAC18B11.11delta (deletion, cell growth assay) PMID:37787768
- SPOM_SPAC1B3.20: SPAC1B3.20delta (deletion, cell growth assay) PMID:37787768
- SPOM_SPAC1F12.10C: SPAC1F12.10cdelta (deletion, cell growth assay) PMID:37787768
- SPOM_SPAC1F7.11C: SPAC1F7.11cdelta (deletion, cell growth assay) PMID:37787768
- SPOM_SPAC212.02: SPAC212.02delta (deletion, cell growth assay) PMID:37787768
- SPOM_SPAC23C11.06C: SPAC23C11.06cdelta (deletion, cell growth assay) PMID:37787768
- SPOM_SPAC24H6.13: SPAC24H6.13delta (deletion, cell growth assay) PMID:37787768
- SPOM_SPAC27E2.03C: ola1delta (deletion, cell growth assay) PMID:37787768
- SPOM_SPAC27E2.11C: SPAC27E2.11cdelta (deletion, cell growth assay) PMID:37787768
- SPOM_SPAC30D11.02C: SPAC30D11.02cdelta (deletion, cell growth assay) PMID:37787768
- SPOM_SPAC3C7.04: SPAC3C7.04delta (deletion, cell growth assay) PMID:37787768
- SPOM_SPAC3H1.06C: SPAC3H1.06cdelta (deletion, cell growth assay) PMID:37787768
- SPOM_SPAC3H8.08C (transcription factor): SPAC3H8.08cdelta (deletion, cell growth assay) PMID:37787768
- SPOM_SPAC4H3.04C: SPAC4H3.04cdelta (deletion, cell growth assay) PMID:34984977
- SPOM_SPAC56E4.03: SPAC56E4.03delta (deletion, cell growth assay) PMID:37787768
- SPOM_SPAC607.02C (uncharacterized protein): SPAC607.02cdelta (deletion, cell growth assay) PMID:37787768
- SPOM_SPAC869.01: SPAC869.01delta (deletion, cell growth assay) PMID:37787768
- SPOM_SPAC8E11.05C: laa2delta (deletion, cell growth assay) PMID:37787768
- SPOM_SPAP27G11.14C: SPAP27G11.14cdelta (deletion, cell growth assay) PMID:37787768
- SPOM_SPAP8A3.07C: aro3delta (deletion, cell growth assay) PMID:37787768
- SPOM_SPBC1271.07C: SPBC1271.07cdelta (deletion, cell growth assay) PMID:37787768
- SPOM_SPBC12C2.01C: SPBC12C2.01cdelta (deletion, cell growth assay) PMID:37787768
- SPOM_SPBC14F5.10C: SPBC14F5.10cdelta (deletion, cell growth assay) PMID:34984977
- SPOM_SPBC1604.03C (uncharacterized protein): SPBC1604.03cdelta (deletion, cell growth assay) PMID:37787768
- SPOM_SPBC16C6.01C: SPBC16C6.01cdelta (deletion, cell growth assay) PMID:34984977
- SPOM_SPBC16H5.08C: SPBC16H5.08cdelta (deletion, cell growth assay) PMID:37787768
- SPOM_SPBC1703.13C: mir1delta (deletion, cell growth assay) PMID:37787768
- SPOM_SPBC1709.16C: SPBC1709.16cdelta (deletion, cell growth assay) PMID:37787768
- SPOM_SPBC1773.13: SPBC1773.13delta (deletion, cell growth assay) PMID:37787768
- SPOM_SPBC17A3.05C (J domain-containing protein): SPBC17A3.05cdelta (deletion, cell growth assay) PMID:37787768
- SPOM_SPBC17G9.12C: SPBC17G9.12cdelta (deletion, cell growth assay) PMID:37787768
- SPOM_SPBC18A7.02C: SPBC18A7.02cdelta (deletion, cell growth assay) PMID:37787768
- SPOM_SPBC18E5.08 (N-acetyltransferase): SPBC18E5.08delta (deletion, cell growth assay) PMID:37787768
- SPOM_SPBC215.01 (GTPase-activating protein): gyp4delta (deletion, cell growth assay) PMID:37787768
- SPOM_SPBC215.06C: SPBC215.06cdelta (deletion, cell growth assay) PMID:37787768
- SPOM_SPBC25B2.03: SPBC25B2.03delta (deletion, cell growth assay) PMID:37787768
- SPOM_SPBC32H8.01C: vfa1delta (deletion, cell growth assay) PMID:37787768
- SPOM_SPBC530.11C: SPBC530.11cdelta (deletion, cell growth assay) PMID:37787768
- SPOM_SPBC56F2.05C: SPBC56F2.05cdelta (deletion, cell growth assay) PMID:37787768
- SPOM_SPBC713.07C (polyphosphatase): SPBC713.07cdelta (deletion, cell growth assay) PMID:37787768
- SPOM_SPBC776.06C: SPBC776.06cdelta (deletion, cell growth assay) PMID:37787768
- SPOM_SPBC887.08: SPBC887.08delta (deletion, cell growth assay) PMID:37787768
- SPOM_SPBC9B6.11C: SPBC9B6.11cdelta (deletion, cell growth assay) PMID:37787768
- SPOM_SPBP23A10.17: SPBP23A10.17delta (deletion, cell growth assay) PMID:37787768
- SPOM_SPBPB10D8.04C: ssu1delta (deletion, cell growth assay) PMID:37787768
- SPOM_SPBPB2B2.05: SPBPB2B2.05delta (deletion, cell growth assay) PMID:37787768
- SPOM_SPBPB7E8.01: SPBPB7E8.01delta (deletion, cell growth assay) PMID:37787768
- SPOM_SPBPB7E8.02: SPBPB7E8.02delta (deletion, cell growth assay) PMID:37787768
- SPOM_SPCC126.08C: SPCC126.08cdelta (deletion, cell growth assay) PMID:37787768
- SPOM_SPCC16C4.04: pex26delta (deletion, cell growth assay) PMID:37787768
- SPOM_SPCC18.17C: hsm3delta (deletion, cell growth assay) PMID:37787768
- SPOM_SPCC584.03C: SPCC584.03cdelta (deletion, cell growth assay) PMID:37787768
- SPOM_SPCC613.01: SPCC613.01delta (deletion, cell growth assay) PMID:37787768
- SPOM_SPCC63.06: wdr89delta (deletion, cell growth assay) PMID:37787768
- SPOM_SPCC70.10: SPCC70.10delta (deletion, cell growth assay) PMID:37787768
- SPOM_SPCC74.04 (gamma-aminobutyric acid/polyamine transporter): SPCC74.04delta (deletion, cell growth assay) PMID:37787768
- SPOM_SPCC825.01: SPCC825.01delta (deletion, cell growth assay) PMID:37787768
- SPOM_SPNCRNA.175: SPNCRNA.175delta (deletion, cell growth assay) PMID:34984977
- SPOM_SPNCRNA.382: SPNCRNA.382+ (wild_type, Overexpression, cell growth assay) PMID:34984977
- spt6: spt6delta (deletion, cell growth assay) PMID:37787768
- srb11: srb11delta (deletion, cell growth assay) PMID:37787768
- sre2: sre2delta (deletion, cell growth assay) PMID:37787768
- ssn6: ssn6delta (deletion, cell growth assay) PMID:37787768
- ssp2: ssp2delta (deletion, cell growth assay) PMID:37787768
- ssr3: ssr3delta (deletion, cell growth assay) PMID:37787768
- ssr4: ssr4delta (deletion, cell growth assay) PMID:37787768
- stc1: stc1delta (deletion, cell growth assay) PMID:37787768
- sti1: sti1delta (deletion, cell growth assay) PMID:37787768
- sur2: sur2delta (deletion, cell growth assay) PMID:37787768
- sus1 (SAGA complex deubiquitinating submodule subunit, TREX complex subunit Sus1): sus1delta (deletion, cell growth assay) PMID:37787768
- svf1: svf1delta (deletion, cell growth assay) PMID:37787768
- swc5: swc5delta (deletion, cell growth assay) PMID:37787768
- swd22: swd22delta (deletion, cell growth assay) PMID:37787768
- swd3: swd3delta (deletion, cell growth assay) PMID:37787768
- swi3: swi3delta (deletion, cell growth assay) PMID:37787768
- syt22: syt22delta (deletion, cell growth assay) PMID:37787768
- tam12: tam12delta (deletion, cell growth assay) PMID:37787768
- tas3: tas3delta (deletion, cell growth assay) PMID:37787768
- tea1: tea1delta (deletion, cell growth assay) PMID:37787768
- tea2: tea2delta (deletion, cell growth assay) PMID:37787768
- tfs1: tfs1delta (deletion, cell growth assay) PMID:37787768
- thi5: thi5delta (deletion, cell growth assay) PMID:37787768
- tip1: tip1delta (deletion, cell growth assay) PMID:37787768
- tma20: tma20delta (deletion, cell growth assay) PMID:37787768
- tma23: tma23delta (deletion, cell growth assay) PMID:37787768
- tom7: tom7delta (deletion, cell growth assay) PMID:37787768
- tos4: tos4delta (deletion, cell growth assay) PMID:37787768
- tpp1: tpp1delta (deletion, cell growth assay) PMID:37787768
- tri1: tri1delta (deletion, cell growth assay) PMID:37787768
- trm1: trm1delta (deletion, cell growth assay) PMID:37787768
- trm61 (tRNA (m1A) methyltransferase complex catalytic subunit Trm61): trm61delta (deletion, cell growth assay) PMID:37787768
- trm82: trm82delta (deletion, cell growth assay) PMID:37787768
- tsc1: tsc1delta (deletion, cell growth assay) PMID:37787768
- tsc2: tsc2delta (deletion, cell growth assay) PMID:37787768
- tsr401: tsr401delta (deletion, cell growth assay) PMID:37787768
- tup12 (transcriptional corepressor Tup12): tup12delta (deletion, cell growth assay) PMID:37787768
- tvp23 (putative transport protein Tvp23): tvp23delta (deletion, cell growth assay) PMID:37787768
- txl1 (thioredoxin-1-like protein Txl1): txl1delta (deletion, cell growth assay) PMID:37787768
- ubi1: ubi1delta (deletion, cell growth assay) PMID:37787768
- ubi2: ubi2delta (deletion, cell growth assay) PMID:37787768
- ubp14 (ubiquitin hydrolase Ubp14): ubp14delta (deletion, cell growth assay) PMID:37787768
- ubp16: ubp16delta (deletion, cell growth assay) PMID:37787768
- ubp5: ubp5delta (deletion, cell growth assay) PMID:37787768
- ucp12: ucp12delta (deletion, cell growth assay) PMID:37787768
- ura1: ura1delta (deletion, cell growth assay) PMID:37787768
- usp102: usp102delta (deletion, cell growth assay) PMID:37787768
- utp16: utp16delta (deletion, cell growth assay) PMID:37787768
- vas2: vas2delta (deletion, cell growth assay) PMID:37787768
- vps11: vps11delta (deletion, cell growth assay) PMID:37787768
- vps41: vps41delta (deletion, cell growth assay) PMID:37787768
- vps901: vps901delta (deletion, cell growth assay) PMID:37787768
- vrp1: vrp1delta (deletion, cell growth assay) PMID:37787768
- wdr44: wdr44delta (deletion, cell growth assay) PMID:37787768
- win1: win1delta (deletion, cell growth assay) PMID:37787768
- wis1: wis1delta (deletion, cell growth assay) PMID:37787768
- wsp1: wsp1delta (deletion, cell growth assay) PMID:37787768
- wss1: wss1delta (deletion, cell growth assay) PMID:37787768
- wwm3: wwm3delta (deletion, cell growth assay) PMID:37787768
- xan1: xan1delta (deletion, cell growth assay) PMID:37787768
- yip12: yip12delta (deletion, cell growth assay) PMID:37787768
- ynd1 (apyrase): ynd1delta (deletion, cell growth assay) PMID:37787768
- yox1: yox1delta (deletion, cell growth assay) PMID:37787768
- ypa1: ypa1delta (deletion, cell growth assay) PMID:37787768
- ypt7: ypt7delta (deletion, cell growth assay) PMID:37787768
- ysp2: ysp2delta (deletion, cell growth assay) PMID:37787768
- zhf1: zhf1delta (deletion, cell growth assay) PMID:37787768
- zrt1: zrt1delta (deletion, cell growth assay) PMID:37787768
